Organism: Mus musculus
Source: miEAA, miRWalk Pathways mature

microRNAs (50):
- mmu-let-7b-5p
- mmu-miR-103-3p
- mmu-miR-106b-5p
- mmu-miR-122-5p
- mmu-miR-124-3p
- mmu-miR-133a-3p
- mmu-mir-137
- mmu-miR-145a-5p
- mmu-miR-146a-5p
- mmu-miR-149-5p
- mmu-miR-155-5p
- mmu-miR-15a-5p
- mmu-miR-16-5p
- mmu-miR-17-5p
- mmu-miR-181a-5p
- mmu-miR-181b-5p
- mmu-miR-18a-5p
- mmu-miR-195a-5p
- mmu-miR-19b-3p
- mmu-miR-1a-3p
- mmu-miR-205-5p
- mmu-miR-20a-5p
- mmu-miR-214-3p
- mmu-miR-216a-5p
- mmu-miR-217-5p
- mmu-miR-21a-5p
- mmu-miR-223-3p
- mmu-miR-24-3p
- mmu-miR-291a-3p
- mmu-miR-291b-3p
- mmu-miR-294-3p
- mmu-miR-295-3p
- mmu-miR-297a-5p
- mmu-miR-29b-3p
- mmu-miR-301b-3p
- mmu-miR-302d-3p
- mmu-miR-30e-5p
- mmu-miR-31-5p
- mmu-miR-340-5p
- mmu-miR-34b-5p
- mmu-miR-362-5p
- mmu-miR-425-5p
- mmu-miR-449a-5p
- mmu-miR-486a-5p
- mmu-miR-503-5p
- mmu-miR-758-3p
- mmu-miR-7b-5p
- mmu-miR-9-5p
- mmu-miR-93-5p
- mmu-mir-98

microRNA set: mmu04115 p53 signaling pathway
